Organism: Mus musculus
Source: Gene Ontology annotations
Aspect: biological process
Evidence codes: IEA electronic annotation; ISO sequence orthology

Genes annotated directly (2):
- Scn5a (sodium channel, voltage-gated, type V, alpha): involved in, IEA; ISO
- Scn10a (sodium channel, voltage-gated, type X, alpha): involved in, IEA; ISO

Further genes annotated to more specific terms (3):
- Cacna2d1 (calcium channel, voltage-dependent, alpha2/delta subunit 1)
- Kcna5 (potassium voltage-gated channel, shaker-related subfamily, member 5)
- Trpm4 (transient receptor potential cation channel, subfamily M, member 4)

GO term: bundle of His cell action potential
An action potential that occurs in a bundle of His cell.
Identifier: GO:0086043
Synonyms: bundle of His cardiac muscle cell action potential
Parent terms: is a cardiac muscle cell action potential; part of bundle of His cell to Purkinje myocyte signaling
Child terms with annotated genes: membrane depolarization during bundle of His cell action potential (3); membrane repolarization during bundle of His cell action potential (1)
